Organism: Xenopus tropicalis
Source: Alliance of Genome Resources disease annotations
Evidence codes: IEA electronic annotation

Associated genes (1):
- apoe (apolipoprotein E): implicated via orthology, IEA based on APOE (Hsa)

Disease: sea-blue histiocytosis
A sphingolipidosis characterized by dysfunctional metabolism of sphingolipids.
Identifier: DOID:4423
Synonyms: sea-blue histiocyte disease; sea-blue histiocyte diseases; sea-blue histiocyte syndrome; sea-blue histiocytoses
Parent terms: is a sphingolipidosis; is a non-Langerhans-cell histiocytosis; is a Dyslipidemias
